Organism: Homo sapiens
Source: miEAA, TAM Function precursor

microRNAs (2):
hsa-mir-330, hsa-mir-136

microRNA set: Keratinocyte Proliferation(26402295;26402295;25654102)
